# mmu-miR-378

Organism: Mus musculus
Source: miRecords validated targets

Validated targets (1):
- Odc1 (ornithine decarboxylase, structural 1): PMID 20432256
